Organism: Danio rerio
Source: Alliance of Genome Resources curated wild-type expression
Aspect: zebrafish anatomy

Genes expressed here (5):
- fgf8a (fibroblast growth factor 8a): (Segmentation:14-19 somites, RNA in situ)
- nr4a2b (nuclear receptor subfamily 4, group A, member 2b): (Segmentation:26+ somites, RNA in situ) PMID:18822380
- rap1b (RAP1B, member of RAS oncogene family): (Pharyngula:High-pec, RNA in situ); (Hatching:Long-pec, RNA in situ)
- rfx2 (regulatory factor X, 2 (influences HLA class II expression)): (Segmentation:14-19 somites, RNA in situ)
- sb:cb101 (sb:cb101): (Segmentation:14-19 somites, RNA in situ)

Structure: floor plate rhombomere 2
Floor plate that is part of the rhombomere 2.
Identifier: ZFA:0000763
Synonyms: floor plate r2; floorplate r2
Parent terms: is a anatomical entity; is a multi-tissue structure; part of rhombomere 2; part of floor plate rhombomere region
